TBX10 (T-box transcription factor 10)
Homo sapiens, ChEA3 tissue library, endocrine glands

Content: genes co-expressed with the factor in samples of this tissue

Co-expressed genes (300):
KRT8P7, PPP6R2P1, OR1G1, FAM166AP3, MARK2P13, OR52B3P, RP11-546B8.6, RP11-366M4.8, SLC22A12, RP11-504E21.1, ENO1P2, AZGP1P2, PADI6, AC136616.1, SPATA31D2P, PDX1, CTC-499B15.1, PUDPP1, CTD-2126E3.5, SPPL2C, PPP1R26P2, GAGE10, PPP1R26P5, RP11-366M4.18, OR6B1,
RP11-679I18.4, ZSWIM5P2, MROH3P, ESRRAP1, CFHR5, TAS2R62P, KRTAP5-8, VN1R76P, RP11-126O22.6, RP11-147B8.4, RP11-85L21.5, TSPY3, TSPY2, ASNSP6, RP11-561N12.5, OR51F3P, RP11-378I6.2, CTC-360J11.7, RP11-347H15.2, OR7E15P, OR8K5, ZSWIM5P1, REXO1L4P, VAX1, SPMAP1,
OR8D4, PTBP1P, PLA2G2F, CTBP2P7, SRIP1, TMCO5A, CLUHP5, OR10K1, IFNA4, NPAS4, TP53TG3E, TMEM89, TSPY8, AC084121.17, RP11-368M16.10, RP11-379K17.5, AC005014.5, CTD-2267G17.2, PYHIN5P, AC092421.1, SMARCE1P5, AADACL3, AC006466.5, ITM2BP1, ZEB2P1,
RPSAP62, GAS2L2, LPCAT2BP, OR7E115P, OR4K14, OR13C9, CRISP1, RP11-20B24.3, TSPY10, RP11-597A11.4, RP11-681L4.2, RFKP2, RP11-25C15.1, TRMT112P7, RP5-1059H15.1, IMPDH1P6, CH17-13I23.2, ATOH1, RPL31P52, LL0XNC01-116E7.5, CIMIP7, C3P1, DUX4L34, RP11-348A7.1, GUSBP10,
FRG2LP, HM190170.1, SLAMF9, TSEN15P1, SLC38A8, AK4P2, SNRPFP2, RP11-1084J3.1, FAM166AP2, RP11-635O16.1, TUBB4BP5, FAM90A21P, RP11-108N13.1, RIMKLBP1, XXBAC-B476C20.10, DUX4L46, RP11-160C18.4, IFNA16, RP11-434C1.5, KRT8P47, CEND1P1, CYP4F34P, TBC1D3P6, RP11-391J13.1, RP11-126O22.7,
USP17L7, LMX1A, AC023274.6, RP11-306K13.1, KIF2B, MTND5P3, ABCD1P3, C1GALT1P3, PRAMEF5, OR3A2, RP11-323I15.2, CTD-2022H16.1, RP11-213G2.5, RP11-548K12.4, RP11-351I21.6, FUNDC2P4, PPP2R2DP1, RBM22P5, RP11-108B14.4, IL22RA2, TRPC3, RP11-384B12.3, HTR1B, CTD-3088G3.4, CCT4P1,
SLC25A5P6, C4orf50, DUSP29, UNC93A, TRIM49D2, RP11-19G24.2, AZGP1P1, PRB1, RPS5P2, RP11-184C23.4, SSX7, RP11-378J18.6, RP11-451O13.1, OR5AW1P, RP11-83A24.1, USP17L20, DNM1P48, OR2T11, OR10G5P, RP11-44F14.4, AC027124.2, RP11-67H24.1, CH507-154B10.3, MRPS21P8, OR4C15,
RP11-358N4.3, CYP4F2, PCMTD1P7, RP11-96K14.1, KCNH4, AHCYP4, RP11-3J11.1, POM121L10P, RP11-536C10.11, RP11-613H2.3, COL6A4P2, GS1-304P7.2, TRIM49D1, OR5P1P, C16orf90, OR7E111P, RP11-163O19.3, CTB-50L17.2, RP11-1325J9.1, SPATC1, H1-8, SNX33P1, HMGB3P5, AC112198.1, CCIN,
RP11-694I15.7, SDCBPP2, RP11-690C23.4, CTD-2110K23.1, RP11-807H22.6, HMGA1P7, AF131216.1, AFG3L2P1, OR7E140P, DUX4, RP11-74E24.2, AC087499.5, SNAI3, RP11-331F4.1, CTD-2224J9.7, RP11-9M16.3, CTD-2517O10.5, PGC, RP11-744H18.1, OR5B2, ZSWIM5P3, TP53TG3C, PTMAP1, ETV3L, CTD-2119L1.1,
ARMH1, CYP2G2P, DUSP8P2, GUCY2GP, SPDYE20P, TBC1D29P, PFKFB1, RP11-548K12.3, CIMAP2, GARIN1A, RP11-9E13.4, GRID2IP, USP17L8, RP11-71B7.1, SERBP1P3, DUX4L37, LGALS16, CHRM1, MAFIP, CCDC63, MYF5, LDHAL6DP, PPP1R10P1, FAM194C, FAM197Y2,
NLRP6, OLFM3, KCTD9P2, SSX6P, SCOCP1, GJC3, NPB, IGFL1P1, OR7E4P, ISX, MGAT4D, NCAN, RP11-506H20.2, RP11-176H8.3, RP11-287J9.1, GOLGA6C, CTD-2272G21.2, CTA-292E10.7, TERT, CT476828.21, CT476828.5, PIGZ, RPL21P24, SLC13A2, RP11-561O4.1,
RPL21P1, MICD, RP1-209B5.2, OR10H4, DLK2, RP11-576C12.1, CEACAMP1, LCE1E, AC079355.1, RLBP1, RPL34P6, NOX3, SSX4, SSX4B, UNC93B7, HOXA2, SNRPCP14, PDIA2, TUBG1P, RP11-492C2.1, GAPDHP48, OR7E126P, PRR23D2, CLEC18B, FEN1P1
